regulatory RNA binding
Bos taurus, Gene Ontology annotations

Binding to a small regulatory RNA, a short RNA (usually 50-200 nt long) that is either independently transcribed or processed from a longer RNA by an RNAse enzyme.

Identifier: GO:0061980
Parent terms: is a RNA binding
Child terms with annotated genes: piRNA binding (5); siRNA binding (9); miRNA binding (25)
Aspect: molecular function
Evidence codes: IEA electronic annotation

Genes annotated directly (1):
- DICER1 (dicer 1, ribonuclease III): enables, IEA

Further genes annotated to more specific terms (37):
- A0AAA9SKG6
- AGO1 (argonaute RISC component 1)
- AGO2 (argonaute RISC catalytic component 2)
- AGO3 (argonaute RISC catalytic component 3)
- AGO4 (argonaute RISC component 4)
- ARB2A (ARB2 cotranscriptional regulator A)
- ARB2B (ARB2 cotranscriptional regulator A)
- CNOT7 (CCR4-NOT transcription complex subunit 7)
- DDX21 (DExD-box helicase 21)
- DHX9 (DExH-box helicase 9)
- ELAVL1 (ELAV like RNA binding protein 1)
- FMR1 (Fragile X messenger ribonucleoprotein 1)
- HNRNPA1 (heterogeneous nuclear ribonucleoprotein A1)
- HNRNPA2B1 (heterogeneous nuclear ribonucleoprotein A2/B1)
- MATR3 (matrin 3)
- MBD2 (methyl-CpG binding domain protein 2)
- PIWIL1 (piwi like RNA-mediated gene silencing 1)
- PIWIL2 (piwi like RNA-mediated gene silencing 2)
- PIWIL3 (piwi like RNA-mediated gene silencing 3)
- PIWIL4 (piwi like RNA-mediated gene silencing 4)
- PNPT1 (polyribonucleotide nucleotidyltransferase 1)
- PRKRA (protein activator of interferon induced protein kinase EIF2AK2)
- PUM1 (pumilio RNA binding family member 1)
- PUM2 (pumilio RNA binding family member 2)
- QKI (QKI, KH domain containing RNA binding)
- RBM4 (RNA binding motif protein 4)
- RC3H1 (ring finger and CCCH-type domains 1)
- SPOUT1 (SPOUT domain containing methyltransferase 1)
- TARBP2 (TARBP2 subunit of RISC loading complex)
- TLR7 (toll like receptor 7)
- TLR9 (toll like receptor 9)
- TRIM71 (tripartite motif containing 71)
- YBX1 (Y-box binding protein 1)
- ZC3H10 (zinc finger CCCH-type containing 10)
- ZC3H12A (zinc finger CCCH-type containing 12A)
- ZC3H7A (zinc finger CCCH-type containing 7A)
- ZC3H7B (zinc finger CCCH-type containing 7B)
